Organism: Homo sapiens
Source: KEA3, STRING library
Content: functional partners from STRING

Associated proteins (690):
A1BG-AS1, ABCA7, ABCG1, ABCG2, ABCG4, ABCG5, ABCG8, ABHD16B, ACIN1, ACO2, ACRBP, ADAMTSL1, ADAMTSL3, AGGF1, AGXT, AHI1, AKAP13, AKAP9, AKIRIN2, AKT1, AKT3, ALK, AMBRA1, ANKRD44, ANKRD52,
ANKS6, APOBEC3D, AR, ARAF, ARF4, ARFGAP1, ARHGAP44, ASB1, ATAD2, ATAD2B, ATG2A, ATG2B, ATG9A, ATIC, ATM, ATR, ATXN1, AURKA, AXL, BAG6, BCLAF1, BMS1, BOLL, BOP1, BPNT2,
BRAF, BRIX1, BRSK1, BRSK2, C1QBP, CACTIN, CAMK2D, CAMKK2, CAMTA1, CASC3, CASZ1, CCDC90B, CCNL1, CCNL2, CCNO, CCNT1, CCT4, CD320, CDC14A, CDC14B, CDC37, CDC42, CDC42BPA, CDC7, CDK14,
CDK16, CDK17, CDK18, CDK19, CDK8, CDKAL1, CDKL2, CDKN2A, CDKN3, CENPS, CFAP52, CHD1L, CHEK1, CHMP4A, CHMP4B, CHMP4C, CHUK, CIRBP, CKS1B, CKS2, CLASRP, CLEC16A, CLIP1, CLK1, CLK3,
CNOT7, CNOT8, CPE, CPSF1, CPSF2, CPSF4, CPTP, CRB2, CRKL, CSE1L, CSNK1G1, CSNK1G2, CSNK2A1, CSNK2B, CSTF2, CSTF2T, CTDSPL2, CTPS1, CTPS2, DAPK2, DAPK3, DAZL, DCAF10, DCAF11, DCAF7,
DDX39A, DDX39B, DDX49, DDX5, DDX55, DGKH, DNAJC27, DNAJC6, DSP, DUSP1, DUSP10, DUSP12, DUSP13B, DUSP14, DUSP15, DUSP16, DUSP18, DUSP19, DUSP2, DUSP21, DUSP22, DUSP23, DUSP26, DUSP28, DUSP29,
DUSP3, DUSP4, DUSP5, DUSP6, DUSP7, DUSP8, DUSP9, DYRK1A, DYRK1B, DYRK2, DYRK3, DYRK4, E2F1, E2F2, E2F4, E2F5, E2F6, EEF1D, EEF1G, EEF2, EFL1, EFNA2, EFTUD2, EIF2AK2, EIF4B,
EIF4H, ELAVL2, ELOVL1, ELP3, ENAH, ENGASE, EPB41L2, EPC1, EPC2, EPHA2, EPHA3, EPM2A, ERCC6L, ESYT2, FAAP24, FANCG, FANCM, FBXO42, FGGY, FIP1L1, FLT3, FRY, FRYL, FZR1, GAK,
GBF1, GDPD3, GFM1, GK, GK2, GK5, GLB1L, GLIPR2, GLTPD2, GNA11, GNAQ, GOLM1, GPALPP1, GPATCH2, GPATCH2L, GPATCH8, GPCPD1, GRAMD2A, GRK2, GRK6, GSK3A, GSK3B, GSPT2, GTF2I, GTPBP2,
GTPBP4, H2BC26, HACE1, HASPIN, HDAC11, HEATR1, HEY1, HIP1, HIP1R, HIPK1, HIPK2, HIPK3, HIPK4, HIVEP3, HMGCR, HNRNPA0, HNRNPA1, HNRNPA1L2, HNRNPA2B1, HNRNPA3, HNRNPAB, HNRNPC, HNRNPCL1, HNRNPCL2, HNRNPD,
HNRNPDL, HNRNPF, HNRNPH1, HNRNPL, HNRNPM, HOGA1, HSF1, HSF2, HSF4, HSFX1, HSFX2, HSP90AA1, HSP90AB1, HTR4, HUS1, HUWE1, IGF1R, INO80, INS, INSR, INTS1, IP6K1, IP6K2, IP6K3, IPMK,
IRAK4, IRX1, IRX3, JTB, KATNA1, KATNAL1, KATNAL2, KCTD18, KDM6A, KDM6B, KHDC4, KIF14, KIF1B, KIF21A, KIF21B, KITLG, KLHDC1, KLHDC10, KLHDC2, KLHDC9, KPNB1, KRT13, LAMC1, LAMC3, LEF1,
LEMD3, LEP, LMNB2, LONRF2, LRCH4, LRRK2, LUC7L, LUC7L2, LUZP4, MAK, MAP3K1, MAP3K11, MAP3K14, MAP3K19, MAP3K2, MAP3K3, MAP4K2, MAPK1, MAPK11, MAPK12, MAPK13, MAPK14, MAPK15, MAPK3, MAPK4,
MAPK6, MAPK7, MAPKAPK2, MAPKAPK3, MARK1, MARK2, MAST1, MDH1B, MEF2A, MEF2B, MEF2C, MEF2D, MELK, MGAM, MIB1, MIB2, MINPP1, MIS12, MOB1A, MOK, MON2, MST1R, MTF1, MTMR14, MTOR,
MTREX, MYCBP2, MYEF2, MYO9B, MYSM1, N4BP1, NCBP3, NCCRP1, NCOA5, NDUFA11, NEGR1, NKAPD1, NKTR, NOL10, NOL4L, NOP9, NUDT6, NUP35, NUP37, NXF1, OGT, OXSR1, P2RX2, PAAF1, PABPC1,
PAFAH1B1, PAFAH1B3, PAGE4, PAQR4, PASK, PAXBP1, PDXK, PER2, PHKA1, PHKA2, PHRF1, PHTF1, PI4KB, PIK3C2A, PIK3C2B, PIK3C2G, PIK3CA, PIK3CD, PIM1, PIM3, PKP2, PLK1, PLK2, PLK3, PLK4,
PLK5, PLRG1, PNLIP, PNLIPRP1, PNN, POLD1, POLR1A, POLR1C, POLR3A, POLR3D, PPHLN1, PPIL3, PPP1CA, PPP1CB, PPP1CC, PPP2CA, PPP2CB, PPP4C, PPP5C, PPP5D1P, PPP6C, PPP6R1, PPP6R2, PPP6R3, PRKAA1,
PRKAA2, PRKAB1, PRKACA, PRKACB, PRKACG, PRKAG1, PRKDC, PRKX, PRM1, PRMT5, PRP4K, PRPF18, PRPF38A, PRPF39, PRPF6, PRPF8, PSMB9, PSMC1, PSMC2, PSMC5, PSME3, PTEN, PTPDC1, PTPN1, PTPN13,
PTPN23, PTRH2, PUF60, QRSL1, RAB2A, RAB2B, RABEPK, RABGEF1, RAF1, RALY, RALYL, RANBP10, RAP1GDS1, RASL12, RAVER1, RAVER2, RBBP4, RBBP6, RBBP7, RBM10, RBM17, RBM23, RBM25, RBM3, RBM34,
RBM39, RBM5, RBM6, RBM7, RBMXL1, RCAN1, RCAN2, RCAN3, RCBTB1, RELB, REPIN1, RHOT2, RIC1, RIF1, RIPK4, RMI1, RMI2, RNASEL, RNF34, RNF4, RNF8, RNPS1, ROS1, RPAP1, RPF1,
RSBN1L, RSPH6A, RSRC1, RSRP1, RUVBL1, RWDD2A, SCIN, SEPTIN1, SEPTIN2, SEPTIN4, SEPTIN5, SEPTIN7, SETD2, SETDB1, SETX, SF3B1, SF3B3, SFN, SFSWAP, SHPK, SHPRH, SI, SIPA1L1, SLC13A5, SLC2A10,
SLC2A12, SLC2A13, SLC2A6, SLC2A8, SLC44A1, SLC44A2, SLC44A4, SLC44A5, SLF1, SLIRP, SMG1, SMTNL1, SNIP1, SNRNP35, SNRNP70, SNRPE, SON, SPATS2L, SPO11, SPSB3, SPTBN4, SRC, SREK1, SRF, SRPK1,
SRPK2, SRPK3, SRRM1, SRRT, SRSF1, SRSF10, SRSF11, SRSF12, SRSF3, SRSF4, SRSF5, SRSF6, SRSF7, SRSF8, SRSF9, SSH1, SSH2, SSH3, STK3, STK38, STK38L, STYX, STYXL1, STYXL2, SUPT5H,
SURF1, SYNJ1, TBC1D9B, TBCE, TCF7, TCF7L1, TCF7L2, TCP1, TG, THRAP3, TIA1, TIAL1, TMEM250, TNPO3, TNS1, TNS2, TNS3, TNS4, TONSL, TOPBP1, TP53RK, TPM1, TPM2, TPM3, TPM4,
TPTE, TPTE2, TRA2A, TRA2B, TRIML2, TRNAU1AP, TRPA1, TRRAP, TSC1, TSSK4, TTBK1, TTBK2, TTC14, TTC23, TTC28, TTI1, TTI2, TXK, TYK2, U2AF1, U2AF2, UBE2B, UBE2D1, UBE2D2, UBE2D3,
UBE2D4, UBE2J1, UBL5, UNK, USP18, USP21, USP24, USP25, USP28, USP34, USP38, USP40, USP41P, USP43, USP47, USP48, USP7, USP9X, VARS1, VPS13D, VPS53, WDR13, WDR27, WDR33, WDR38,
WDR48, WDR49, WDR5, WDR59, WDR5B, WDR73, WDR88, WDR90, WSB1, WSB2, XPO1, XRN1, YES1, YPEL5, YTHDC1, YTHDC2, YWHAB, YWHAE, YWHAG, YWHAH, YWHAQ, YWHAZ, ZC3H14, ZC3H18, ZCCHC2,
ZCCHC8, ZCRB1, ZFC3H1, ZFPM2, ZNF136, ZNF263, ZNF30, ZNF394, ZNF512B, ZNF576, ZNF638, ZNF692, ZNF768, ZNF821, ZRSR2

Kinase: CLK2 (CDC like kinase 2)
